Organism: Caenorhabditis elegans
Source: WormBase phenotype annotations

Genes whose perturbation gives this phenotype (9):
- lin-54 (CRC domain-containing protein;Protein lin-54): (allele) WBPaper00038427
- abc-1: (allele) WBPaper00003120
- let-253: (allele) WB:WBVar00089091
- lmn-1 (Lamin-1): (RNAi) WBPaper00033439
- zfp-1 (Zinc finger protein zfp-1): (allele) WBPaper00032425
- lpin-1 (LNS2/PITP domain-containing protein): (RNAi) WBPaper00033439
- cdc-25.1 (M-phase inducer phosphatase cdc-25.1): (allele) WBPaper00005131
- alg-1 (Protein argonaute-1): (RNAi) WBPaper00028406
- him-4 (EGF-like domain-containing protein;Ig-like domain-containing protein): (allele) WBPaper00038412

Further genes annotated to more specific terms (221):
act-4, act-5, air-1, air-2, ani-2, arf-1, arf-5, aspm-1, atad-3, atln-1, bir-1, bub-1, C17G10.13, cap-1, ccf-1, cct-5, cct-6, cdc-14, cdc-48.1, cdc-48.2, cdc-5L, cin-4, cki-2, cmd-1, cnep-1,
copa-1, copb-1, copb-2, copd-1, copz-1, cpg-1, cpg-2, cpsf-2, cpsf-4, csg-1, csg-2, csg-4, csg-6, csg-7, csg-8, csn-6, cTel54X.2, cul-2, cyb-1, cyb-2.1, cyb-2.2, cyb-3, cye-1, cyk-1, cyk-4,
cyp-31A2, dad-1, dcr-1, dhc-1, dlc-1, dli-1, dmo-6, dpl-1, dut-1, dyn-1, dyrb-1, E03H4.8, ect-2, efl-1, eftu-2, egas-3, elb-1, elc-1, emb-27, F21D5.7, F29C6.1, F33D11.10, F49C12.12, F56C11.5, fars-1,
fbxa-6, gfat-2, gna-2, gpr-1, gpr-2, hcp-4, him-10, hmg-3, hmgr-1, hmgs-1, hpl-1, hpl-2, hsp-1, icp-1, ify-1, ima-2, K06A5.2, K07C11.11, klp-15, klp-16, klp-18, knl-2, knl-3, lem-2, lig-1,
lin-14, lin-35, lin-36, lin-37, lin-41, lin-5, lin-9, lis-1, M03D4.4, mat-3, mbk-2, mcm-3, mcm-5, mcm-6, mcm-7, mei-1, mei-2, mel-28, mesp-1, met-2, mig-22, mtr-4, mut-14, ndc-80, nepr-1,
nmt-1, nmy-2, noah-2, noca-1, npp-1, npp-10, npp-9, npr-30, nsf-1, nud-1, nxt-1, oops-1, osgn-1, ostd-1, paa-1, pcf-11, pcn-1, plk-1, pold-1, pri-1, pri-2, ptc-1, ptr-2, puf-3, puf-5,
puf-6, puf-7, pygl-1, rab-1, rab-11.1, rab-5, rab-8, ran-1, ran-3, rbx-1, rde-1, rde-2, rde-4, rfc-4, rga-3, rho-1, ribo-1, rnr-1, rpa-1, rpl-19, rps-7, rpt-3, rpt-4, rsa-1, ruvb-2,
sar-1, sart-3, sas-2, sas-5, sds-22, sec-12, sec-23, sec-24.1, sel-1, sep-1, set-6, smc-4, sna-3, snap-1, snap-29, snfc-5, snr-1, snr-6, spd-5, spt-16, sqv-2, sqv-5, sqv-6, srpa-68, such-1,
sur-6, syf-1, syx-4, szy-4, T10B5.3, tac-1, taf-5, tba-1, tbg-1, tomm-40, top-2, unc-45, vha-1, vha-4, vrk-1, wee-1.3, Y32G9B.1, zen-4, ZK1127.5, ZK688.9, zyg-11

Phenotype: nuclear division variant
Any variation in the process by which a cell nucleus is divided into two nuclei, with DNA and other nuclear contents distributed between the daughter nuclei, compared to control.
Identifier: WBPhenotype:0000504
Parent terms: is a cell physiology phenotype
Child terms with annotated genes: nuclear number variant (226)
